Organism: Homo sapiens
Source: Harmonizome dataset GO Biological Process Annotations
Set type: biological process
Association: gene-biological process associations from curated gene annotations
Measurement: association by literature curation

Genes (16):
- PDX1 (pancreatic and duodenal homeobox 1)
- SYVN1 (synoviolin 1)
- HERPUD1 (homocysteine inducible ER protein with ubiquitin like domain 1)
- SELENOS (selenoprotein S)
- LRRK2 (leucine rich repeat kinase 2)
- CREB3 (cAMP responsive element binding protein 3)
- WFS1 (wolframin ER transmembrane glycoprotein)
- OPA1 (OPA1 mitochondrial dynamin like GTPase)
- GRINA (glutamate ionotropic receptor NMDA type subunit associated protein 1)
- IKBKG (inhibitor of nuclear factor kappa B kinase regulatory subunit gamma)
- CREB3L1 (cAMP responsive element binding protein 3 like 1)
- PRKN (parkin RBR E3 ubiquitin protein ligase)
- TMBIM6 (transmembrane BAX inhibitor motif containing 6)
- PARK7 (Parkinsonism associated deglycase)
- RACK1 (receptor for activated C kinase 1)
- XBP1 (X-box binding protein 1)

Set: negative regulation of response to endoplasmic reticulum stress
Any process that stops, prevents or reduces the frequency, rate or extent of a response to endoplasmic reticulum stress. (Gene Ontology, GO_1903573)
Link: http://amigo.geneontology.org/amigo/term/GO:1903573
